microRNA set: insulin processing (GO:0030070)
Species: Mus musculus
Database: miEAA, GO Annotations indirect mature

microRNAs (10):
mmu-miR-15a-5p, mmu-miR-17-5p, mmu-miR-7b-5p, mmu-miR-491-5p, mmu-miR-129-5p, mmu-miR-3103-3p, mmu-miR-190a-5p, mmu-miR-5129-5p, mmu-miR-669n, mmu-miR-26a-5p
